PMC3145766-pone.0022856.s007.xlsx-Down-reg-overrep-bp-BINGO-Unnamed 149
Homo sapiens, Enrichr library Rummagene signatures

Study: PMC3145766
Set type: gene sets mined from supplementary tables of open-access papers
Resource: https://rummagene.com/

Labelled down (8):
- DNAJC9 (DnaJ heat shock protein family (Hsp40) member C9)
- FANCG (FA complementation group G)
- TMEM126B (transmembrane protein 126B)
- PAK1IP1 (PAK1 interacting protein 1)
- TPM4 (tropomyosin 4)
- GCAT (glycine C-acetyltransferase)
- ERBB2 (erb-b2 receptor tyrosine kinase 2)
- SFN (stratifin)
